Organism: Saccharomyces cerevisiae
Source: YeastEnrichr library GO Biological Process 2018
Set type: genes annotated to a Gene Ontology biological process

Genes (18):
- GCD2 (translation initiation factor eIF2B subunit delta)
- RPB4 (DNA-directed RNA polymerase II subunit RPB4)
- GLE1 (nucleoporin GLE1)
- HYP2 (translation elongation factor eIF-5A)
- SCD6 (Scd6p)
- STM1 (Stm1p)
- GCD1 (translation initiation factor eIF2B subunit gamma)
- CDC123 (cell proliferation protein CDC123)
- PAT1 (deadenylation-dependent mRNA-decapping factor PAT1)
- GCD7 (translation initiation factor eIF2B subunit beta)
- GCN3 (translation initiation factor eIF2B subunit alpha)
- RPB7 (DNA-directed RNA polymerase II subunit RPB7)
- MPT5 (Mpt5p)
- GCD6 (translation initiation factor eIF2B catalytic subunit epsilon)
- GCN2 (serine/threonine-protein kinase GCN2)
- TIF5 (translation initiation factor eIF5)
- PAB1 (polyadenylate-binding protein)
- FUN12 (translation initiation factor eIF5B)

Set: regulation of translational initiation (GO:0006446)
